Organism: Mus musculus
Source: Gene Ontology annotations
Aspect: molecular function
Evidence codes: EXP inferred from experiment; IBA biological aspect of ancestor; IDA direct assay; IEA electronic annotation; ISO sequence orthology; TAS traceable author statement

Genes annotated directly (1):
- Pikfyve (phosphoinositide kinase, FYVE type zinc finger containing): enables, IDA PMID:10419465; IDA PMID:11123925; EXP PMID:21349843; IDA PMID:22621786; 5 more

GO term: 1-phosphatidylinositol-5-kinase activity
Catalysis of the reaction: a 1-phosphatidyl-1D-myo-inositol + ATP = a 1-phosphatidyl-1D-myo-inositol 5-phosphate + ADP + H+.
Identifier: GO:0052810
Synonyms: 1-phosphatidylinositol 5-kinase activity
Parent terms: is a phosphatidylinositol kinase activity
